Set: PC(18:1(11Z)/22:5(4Z,7Z,10Z,13Z,16Z))
Species: Homo sapiens
Database: Harmonizome dataset HMDB Metabolites of Enzymes
Link: http://www.hmdb.ca/metabolites/HMDB08088
Set type: metabolite
Association: protein-metabolite associations by manual literature curation
Measurement: association by literature curation

Genes (77):
- ABCB4 (ATP binding cassette subfamily B member 4)
- APOA5 (apolipoprotein A5)
- ARFGAP1 (ARF GTPase activating protein 1)
- ATP10A (ATPase phospholipid transporting 10A (putative))
- ATP10B (ATPase phospholipid transporting 10B (putative))
- ATP10D (ATPase phospholipid transporting 10D (putative))
- ATP11A (ATPase phospholipid transporting 11A)
- ATP11B (ATPase phospholipid transporting 11B (putative))
- ATP11C (ATPase phospholipid transporting 11C (ATP11C blood group))
- ATP8A1 (ATPase phospholipid transporting 8A1)
- ATP8A2 (ATPase phospholipid transporting 8A2)
- ATP8B1 (ATPase phospholipid transporting 8B1)
- ATP8B2 (ATPase phospholipid transporting 8B2)
- ATP8B3 (ATPase phospholipid transporting 8B3)
- ATP8B4 (ATPase phospholipid transporting 8B4 (putative))
- ATP9A (ATPase phospholipid transporting 9A)
- BDH1 (3-hydroxybutyrate dehydrogenase 1)
- CEPT1 (choline/ethanolamine phosphotransferase 1)
- CHKA (choline kinase alpha)
- CHPT1 (choline phosphotransferase 1)
- CLC (Charcot-Leyden crystal galectin)
- LCAT (lecithin-cholesterol acyltransferase)
- LPCAT1 (lysophosphatidylcholine acyltransferase 1)
- LPCAT2 (lysophosphatidylcholine acyltransferase 2)
- LPCAT3 (lysophosphatidylcholine acyltransferase 3)
- LRAT (lecithin retinol acyltransferase)
- LYPLA1 (lysophospholipase 1)
- LYPLA2 (lysophospholipase 2)
- MOGAT2 (monoacylglycerol O-acyltransferase 2)
- PCTP (phosphatidylcholine transfer protein)
- PCYT1A (phosphate cytidylyltransferase 1A, choline)
- PCYT1B (phosphate cytidylyltransferase 1B, choline)
- PEBP1 (phosphatidylethanolamine binding protein 1)
- PEBP4 (phosphatidylethanolamine binding protein 4)
- PEMT (phosphatidylethanolamine N-methyltransferase)
- PITPNA (phosphatidylinositol transfer protein alpha)
- PITPNB (phosphatidylinositol transfer protein beta)
- PITPNM1 (phosphatidylinositol transfer protein membrane associated 1)
- PITPNM2 (phosphatidylinositol transfer protein membrane associated 2)
- PITPNM3 (PITPNM family member 3)
- PLA2G10 (phospholipase A2 group X)
- PLA2G12A (phospholipase A2 group XIIA)
- PLA2G12B (phospholipase A2 group XIIB)
- PLA2G15 (phospholipase A2 group XV)
- PLA2G1B (phospholipase A2 group IB)
- PLA2G2A (phospholipase A2 group IIA)
- PLA2G2C (phospholipase A2 group IIC)
- PLA2G2D (phospholipase A2 group IID)
- PLA2G2E (phospholipase A2 group IIE)
- PLA2G2F (phospholipase A2 group IIF)
- PLA2G3 (phospholipase A2 group III)
- PLA2G4A (phospholipase A2 group IVA)
- PLA2G4B (phospholipase A2 group IVB)
- PLA2G4C (phospholipase A2 group IVC)
- PLA2G4D (phospholipase A2 group IVD)
- PLA2G4E (phospholipase A2 group IVE)
- PLA2G4F (phospholipase A2 group IVF)
- PLA2G5 (phospholipase A2 group V)
- PLA2G6 (phospholipase A2 group VI)
- PLB1 (phospholipase B1)
- PLCD3 (phospholipase C delta 3)
- PLD1 (phospholipase D1)
- PLD2 (phospholipase D2)
- PLD3 (phospholipase D family member 3)
- PLD4 (phospholipase D family member 4)
- PLD6 (phospholipase D family member 6)
- PLSCR1 (phospholipid scramblase 1)
- PLSCR2 (phospholipid scramblase 2)
- PLSCR3 (phospholipid scramblase 3)
- PLSCR4 (phospholipid scramblase 4)
- PLSCR5 (phospholipid scramblase family member 5)
- PLTP (phospholipid transfer protein)
- PNPLA6 (patatin like domain 6, lysophospholipase)
- PTDSS1 (phosphatidylserine synthase 1)
- SCGB1A1 (secretoglobin family 1A member 1)
- SGMS1 (sphingomyelin synthase 1)
- SGMS2 (sphingomyelin synthase 2)
